Dronabinol
Homo sapiens, Enrichr library IDG Drug Targets 2022

Set type: protein targets of a drug or compound
Resource: https://drugcentral.org/

Genes (10):
GLRA2, TRPA1, CNR1, GPR55, GPR18, CNR2, GLRA3, DRD3, GLRA1, TRPV2
